Organism: Homo sapiens
Source: Harmonizome dataset DisGeNET Gene-Disease Associations
Set type: disease
Association: gene-disease associations curated from genetic association studies
Measurement: genetic association by data aggregation from genome-wide association and other genetic association studies

Genes (10):
- EEF1A2 (eukaryotic translation elongation factor 1 alpha 2)
- FLOT1 (flotillin 1)
- PER2 (period circadian regulator 2)
- IL6 (interleukin 6)
- TLR2 (toll like receptor 2)
- CRP (C-reactive protein)
- DHCR24 (24-dehydrocholesterol reductase)
- LSS (lanosterol synthase)
- LDLR (low density lipoprotein receptor)
- HMGCR (3-hydroxy-3-methylglutaryl-CoA reductase)

Gene set: Acute Q Fever
Link: https://www.disgenet.org/browser/0/1/0/C0519066
